Organism: Homo sapiens
Source: Enrichr
Each entry lists genes mapped to variants associated with a trait.

## Right logMAR final 5201 raw
Genes: NPLOC4, RIT2, COXFA4, CNBD1, TSPAN10

## Right OCT measurable 6070 1
Genes: NTMT1, ECHS1, VIP

## Right volume level set by participant 4277
Genes: SETD7, CLSTN2, ETV1, DKK4

## Saturated fat intake 100006 raw
Genes: TENM3, ROR2, SERPINB8, ZNF521

## Self-injury as self harm 20553 5
Genes: ATP2A3, CNTN5, PDS5B, CENPC

## Self-reported adrenocortical insufficiency/addison's disease 20002 1234
Genes: DDR1, SLC44A4, GABBR1, TRIM39, HLA-B

## Self-reported cataract 20002 1278
Genes: SLC24A3, HYAL4, ZNF385D, SYN3

## Self-reported diverticular disease/diverticulitis 20002 1458
Genes: ENTPD7, SLC39A12, IGSF9B, PHAX, SREK1, ARHGAP15, ARHGAP26

## Self-reported enlarged prostate 20002 1396
Genes: BCL11A, TSHZ3, ZBTB38, HLA-C, ETS1, HLA-G, ABCF1, FGFR2

## Self-reported eye/eyelid problem 20002 1242
Genes: SEPTIN9, SAP18, ING2, MICA, NRDE2

## Self-reported fracture wrist/colles fracture 20002 1637
Genes: GRIA3, CITED2, HSPA12A, VRTN

## Self-reported joint pain 20002 1537
Genes: SEMA6A, PCDH11X, ZC3HC1, SMC2

## Self-reported nasal polyps 20002 1417
Genes: IL33, TSLP, HLA-DQB1, GATA3, FAM124A, HLA-DQA1

## Self-reported osteoarthritis 20002 1465
Genes: TRDN, FRMD6, GRIK4, TGFA, SLC39A8, SPATA31E1, CBLN3

## Self-reported other joint disorder 20002 1467
Genes: PGRMC2, INTU, DSCAM, FARP1, DCN

## Self-reported prolapsed/slipped disc 20002 1312
Genes: GSDMC, MKX, TBL1X, HLA-B, SOX5

## Self-reported sciatica 20002 1476
Genes: CADM2, RAP1GAP2, ACTR3B, PDE7A

## Self-reported sjogren's/sicca syndrome 20002 1382
Genes: C6orf136, ZNF391, TSBP1, PSMB9, HLA-DQA1

## Self-reported spine arthritis/spondylitis 20002 1311
Genes: HEATR5B, IMPG1, LGR5, CDH8

## Self-reported testicular cancer 20001 1045
Genes: PRTG, TKTL1, DMRT1, SPRY4, RPL39, CLPTM1L

## Self-reported uterine fibroids 20002 1351
Genes: WT1, RAP2C, SYNE1, ATM, WNT4, SLC7A3, TNRC6B, TP53

## Seropositive rheumatoid arthritis RHEUMA SEROPOS
Genes: RING1, MUC21, HLA-DQA1, HLA-DRB1

## Severe depression in father 20107 12
Genes: UVRAG, EPHA7, MTRNR2L13, PLA2G4A, SUGCT, LINC02911

## Shortness of breath walking on level ground 4717
Genes: DGKH, ADPRS, DOK6, TECRL, ACVR2A

## Skimmed milk used 1418 3
Genes: FTO, NEDD1, EPCAM, NEGR1, MC4R, PTCH1

## Someone to take to doctor when needed as a child 20491
Genes: FRAS1, COX16, BSND, ATXN7L1, CACNA1E, RPS10, GDPD5, HS3ST4

## Sometimes worked with asbestos 22612 1
Genes: ZNF608, MTUS2, AEBP2, GTF3C1

## Soya milk used 1418 4
Genes: FSHR, PPP2R3A, FATE1, NCK1

## Speech-reception-threshold estimate (left) 20019 raw
Genes: PPP5C, CFAP36, UBR5, TBC1D22A, HLA-DQA1

## Spondylopathies SPONDYLOPATHY FG
Genes: HLA-DRA, ANGPTL5, CFB, HLA-DRB1

## Standard tea intake 100400
Genes: STAC, CYP1A1, LTN1, NREP, STRA6, PDGFRL, ZNF311

## Strenuous sports in last 4 wks 6164 3
Genes: MMS22L, RAB5C, CADM2, HTT, H4C8, CSMD3, H4C5, DLEU7

## Stronger worrying (than other people) during period of worst anxiety 20542
Genes: SDK1, ASAH2, THRB, SLC6A16, MC4R

## Sweet biscuits intake 102360
Genes: MSRA, EPHA5, OMA1, RUNX1, CPOX, LRRC55, MCOLN2

## Sweet pepper intake 104290
Genes: BRINP1, CPE, BACH1

## Takes glucosamine 6179 2
Genes: EGR2, RERGL, COL9A1, FN1, IGFL2

## Takes iron 6179 5
Genes: ST6GALNAC3, CCDC13, MRPS35, MTRNR2L7

## Takes none of the above dietary supplements 6179 100
Genes: KANSL3, BEND4, JMJD1C, INHBE, MIR646HG

## Takes ranitidine 6154 4
Genes: SYNCRIP, NT5DC3, CDH13, GNPNAT1, RAB30

## Takes zinc 6179 4
Genes: SLITRK2, SLC39A10, SPATS2L, CTNNA2, MICAL3


Collection: UK Biobank GWAS v1
